# glycolate dehydrogenase activity

Organism: Pseudomonas aeruginosa PAO1
Source: Gene Ontology annotations
Aspect: molecular function
Evidence codes: IBA biological aspect of ancestor; IEA electronic annotation

Catalysis of the reaction: A + glycolate = AH(2) + glyoxylate.

Genes annotated directly (2):
- glcD (glycolate oxidase subunit GlcD): enables, IBA
- glcF (glycolate oxidase iron-sulfur subunit): enables, IEA; IBA

Identifier: GO:0019154
Parent terms: is a oxidoreductase activity, acting on CH-OH group of donors
